Pathway: BIOCARTA_GCR_PATHWAY
Species: Rattus norvegicus
Database: MSigDB C2, Enrichment Map gene sets
Note: members projected from human orthologs

Genes (12):
- Adrb2 (adrenoceptor beta 2)
- Akt1 (AKT serine/threonine kinase 1)
- Anxa1 (annexin A1)
- Corin (corin, serine peptidase)
- Hsp90aa1 (heat shock protein 90 alpha family class A member 1)
- Nfkb1 (nuclear factor kappa B subunit 1)
- Nos3 (nitric oxide synthase 3)
- Nppa (natriuretic peptide A)
- Nr3c1 (nuclear receptor subfamily 3, group C, member 1)
- Pik3cg (phosphatidylinositol-4,5-bisphosphate 3-kinase, catalytic subunit gamma)
- Pik3r1 (phosphoinositide-3-kinase regulatory subunit 1)
- Rela (RELA proto-oncogene, NF-kB subunit)
